GO term: nuclear cap binding complex
Species: Gallus gallus
Database: Gene Ontology annotations
Description: A conserved heterodimeric protein complex that binds to the 5' terminal cap structure m7G(5')ppp(5')N of nascent eukaryotic RNA polymerase II transcripts such as pre-mRNA and U snRNA. The consists of proteins known as CBP20 and CBP80, binds to cap structures in the nucleus, and is involved in pre-mRNA splicing, 3'-end formation, and RNA nuclear export.
Identifier: GO:0005846
Synonyms: nuclear CBC
Parent terms: is a RNA cap binding complex
Aspect: cellular component
Evidence codes: IBA biological aspect of ancestor; IEA electronic annotation; ISS sequence or structural similarity

Genes annotated directly (4):
- LOC422214 (nuclear cap binding protein subunit 2, 20kDa): part of, IEA; IBA
- NCBP1 (nuclear cap binding protein subunit 1): part of, IEA; ISS; IBA
- NCBP2 (nuclear cap binding protein subunit 2, 20kDa): part of, IEA
- NCBP3 (nuclear cap binding subunit 3): part of, IEA
